# PLCH1-AS1

Organism: Homo sapiens
Source: Enrichr library lncHUB lncRNA Co-Expression
Set type: genes whose expression correlates most with the named gene across public RNA-seq samples
Resource: https://amp.pharm.mssm.edu/lnchub/

Genes (100):
ABCB5, ACCSL, ALX1, ANKRD53, ANKRD54, AP5B1, BTN2A2, C10orf90, C16orf96, CA14, CABLES1, CAPN3, CDK2, CEP295NL, CFAP61, CHCHD6, CLCN7, CLN6, CTNS, DET1, DNAJA4, FARP2, FBXO7, FMN1, GLMP,
GPR137B, GPR143, GPR150, GYPC, HEXA, HPS4, IGSF11, KCNAB2, KDM4D, KDM4F, LZTS1, MAD1L1, MFSD12, MITF, MLANA, NARS2, NSG1, OC90, OCA2, OR2C3, OR5AR1, OR5D3, OR5M8, OR9G1, OTUD7B,
PIR, PMEL, PPT2, PPT2-EGFL8, PRAME, PRDM7, PRKD3, PRY, PSEN2, QPCT, RAB38, RLBP1, RPUSD3, SAMM50, SLC1A4, SLC24A5, SLC45A2, SLC5A4, SLX9, SNCA, SNX8, SOX10, SPATA31A3, SPATA31A5, SPATA31A6,
SPATA31A7, SYNPR, TBC1D16, TBC1D7, TEKTIP1, TFAP2A, TLNRD1, TP53TG3, TP53TG3B, TP53TG3C, TP53TG3D, TP53TG3E, TP53TG3F, TRIM63, TRPM1, TRPV2, TSPAN10, TYR, TYRP1, UBAP1L, VAT1, VPS33B, ZBTB9, ZNF280A, ZNF749
